Mycobacterium sp. KMS: curated Gene Ontology annotations
Source: UniProt-GOA
Evidence codes: ISS sequence or structural similarity

cell surface (cellular component, GO:0009986)
- groEL2 (Chaperonin GroEL 2): located in, ISS

carbohydrate phosphorylation (biological process, GO:0046835)
- mak (Maltokinase): involved in, ISS

trehalose biosynthetic process (biological process, GO:0005992)
- mak: involved in, ISS

alpha,alpha-trehalose-phosphate synthase (GDP-forming) activity (molecular function, GO:0047260)
- otsA (Trehalose-6-phosphate synthase): enables, ISS

alpha,alpha-trehalose-phosphate synthase (UDP-forming) activity (molecular function, GO:0003825)
- otsA: enables, ISS

protein homodimerization activity (molecular function, GO:0042803)
- pheA (Prephenate dehydratase): enables, ISS
